Organism: Homo sapiens
Source: Probes & Drugs

Targets (8):
- PTPRCAP (protein tyrosine phosphatase receptor type C associated protein): biochemical pActivity 4.06
- HTR2B (5-hydroxytryptamine receptor 2B): biochemical pActivity 6.92
- HTR2C (5-hydroxytryptamine receptor 2C): biochemical pActivity 6.48
- HTR2A (5-hydroxytryptamine receptor 2A): biochemical pActivity 6.01; cellular pActivity 6.01
- DRD1 (dopamine receptor D1): biochemical pActivity 5.41
- HTR7 (5-hydroxytryptamine receptor 7): cellular pActivity 7.37
- HTR1A (5-hydroxytryptamine receptor 1A): cellular pActivity 6.77
- DRD2 (dopamine receptor D2): biochemical pActivity 5.52

Compound: GLAUCINE
